late endosome to vacuole transport via multivesicular body sorting pathway
Arabidopsis thaliana, Gene Ontology annotations

The directed movement of substances from endosomes to vacuoles by a pathway in which molecules are sorted into multivesicular bodies, which then fuse with the vacuole.

Identifier: GO:0032511
Synonyms: endosome to vacuole transport via MVB sorting pathway
Parent terms: is a endosome transport via multivesicular body sorting pathway; is a late endosome to vacuole transport
Child terms with annotated genes: protein transport to vacuole involved in ubiquitin-dependent protein catabolic process via the multivesicular body sorting pathway (16)
Aspect: biological process
Evidence codes: IBA biological aspect of ancestor; IEA electronic annotation

Genes annotated directly (1):
- EXT-like (hydroxyproline-rich glycoprotein family protein): involved in, IEA; IBA

Genes annotated directly: involved in, IBA (9):
AMSH1, AMSH2, AMSH3, SNF7.1, SNF7.2, VPS20.1, VPS20.2, VPS60.1, VPS60.2

Further genes annotated to more specific terms (16):
AT1G06210, AT1G15130, AT1G21380, AT1G76970, AT2G38410, AT3G08790, AT3G31960, AT4G32760, AT5G01760, AT5G04920, AT5G16880, AT5G63640, VPS22, VPS25, VPS28-1, VPS28-2
